PMC3049118__F6
Homo sapiens, Harmonizome dataset PFOCR Pathway Figure Associations 2023

Cardiovascular disease genes increase in the spleen of CVB3 infected males at 12 h pi (Pathway Figure Optical Character Recognition, )

Study: PMC3049118
Link: https://pfocr.wikipathways.org/figures/PMC3049118__F6.html
Set type: pathway

Genes (12):
BAG2, CA1, CA3, CCR4, CXCL12, FRZB, HPR, LPL, MAP2K3, NCKAP1, PLA2G12A, TCF7
